PROPAFENONE
Homo sapiens, DGIdb

Targets (11):
- COP1 (COP1 E3 ubiquitin ligase): TTD
- CYP3A4 (cytochrome P450 family 3 subfamily A member 4): PharmGKB
- KCNA5 (potassium voltage-gated channel subfamily A member 5): blocker; GuideToPharmacology
- ADRB2 (adrenoceptor beta 2): inhibitor; GuideToPharmacology
- ABCB1 (ATP binding cassette subfamily B member 1): PharmGKB
- SCN5A (sodium voltage-gated channel alpha subunit 5): PharmGKB, TEND, TdgClinicalTrial
- CYP2D6 (cytochrome P450 family 2 subfamily D member 6 (gene/pseudogene)): FDA
- DRD1 (dopamine receptor D1): DTC
- MTOR (mechanistic target of rapamycin kinase): DTC
- ADRB1 (adrenoceptor beta 1): inhibitor; GuideToPharmacology
- KCNH2 (potassium voltage-gated channel subfamily H member 2): PharmGKB, TEND, TdgClinicalTrial
